periventricular nucleus
Danio rerio, FishEnrichr library Phenotype GeneRIF Predicted zscore

Set type: genes predicted for the term from their co-expression with genes already linked to it

Genes (75):
aicda, appa, appb, asic2, asic4a, atp6ap2, atp6v1aa, avp, avpr1ab, b3glcta, bhlhe41, calcr, ccdc136b, cdk5r1b, chd5, chn1, clstn1, cnr1, cntn1b, cplx2a, crhb, diras1a, dkk3a, dmxl2, dner,
dpysl3, draxina, elovl4a, eno2, fez1, fgf1a, fosab, gabrb2a, galr2b, gap43, gas7a, hdac9b, hsp70.3, hsp90aa1.2, id4, kcnip3b, kidins220b, kif1b, klf7a, ldb2a, lurap1, mapk1, mef2cb, msi2b, mtbl,
mul2, ndrg4, npas4a, nsfa, nsmfb, ntrk3a, nxph1, olfm1a, oxt, pcdh15a, pcdh19, pdcd4b, pth4, rac3b, rxfp1, sema6cb, sim1a, slit1a, snap25a, sst1.1, stmn4, sult4a1, tcf7l2, tgfbi, vamp2
